# phospholipase inhibitor activity

Organism: Xenopus laevis
Source: Gene Ontology annotations
Aspect: molecular function
Evidence codes: IEA electronic annotation

Binds to and stops, prevents or reduces the activity of a phospholipase, an enzyme that catalyzes of the hydrolysis of a phospholipid.

Genes annotated directly: enables, IEA (9):
anxa3.S, anxa1.2.S, XB5760648.L, anxa2.L, anxa1.S, anxa1.2.L, anxa1.L, anxa2.S, anxa3.L

Identifier: GO:0004859
Parent terms: is a lipase inhibitor activity
